MUSCULAR DYSTROPHY, LIMB-GIRDLE, TYPE 2B
Homo sapiens, DisGeNET, all sources

UMLS: C1850889
Class: Disease or Syndrome

Score 0.3 or more (1):
- DYSF (dysferlin)

Score below 0.1, mostly text-mined (18):
CAPN3 AGT ANXA5 AQP1 AQP4 CAV3 DCTN1 DMD SGCB SLC3A1 VDR SLMAP HBHR TCAP MYOF PARVB COASY TRIM72
